# PHA-793887

Organism: Homo sapiens
Source: DGIdb

Targets (21):
- CDK5 (cyclin dependent kinase 5): inhibitor; ChEMBL
- CDK2 (cyclin dependent kinase 2): inhibitor; ChEMBL, TTD
- CDK8 (cyclin dependent kinase 8): inhibitor; ChEMBL
- CDK16 (cyclin dependent kinase 16): inhibitor; ChEMBL
- CDK11B (cyclin dependent kinase 11B): inhibitor; ChEMBL
- CDK19 (cyclin dependent kinase 19): inhibitor; ChEMBL
- CDK7 (cyclin dependent kinase 7): inhibitor; ChEMBL
- CDK1 (cyclin dependent kinase 1): inhibitor; ChEMBL, TTD
- YES1 (YES proto-oncogene 1, Src family tyrosine kinase): DTC
- CDK9 (cyclin dependent kinase 9): inhibitor; ChEMBL
- CDK15 (cyclin dependent kinase 15): inhibitor; ChEMBL
- CDK14 (cyclin dependent kinase 14): inhibitor; ChEMBL
- CDK10 (cyclin dependent kinase 10): inhibitor; ChEMBL
- CDK20 (cyclin dependent kinase 20): inhibitor; ChEMBL
- CDK17 (cyclin dependent kinase 17): inhibitor; ChEMBL
- CDK3 (cyclin dependent kinase 3): inhibitor; ChEMBL
- CDK4 (cyclin dependent kinase 4): inhibitor; ChEMBL, TTD
- CDK13 (cyclin dependent kinase 13): inhibitor; ChEMBL
- CDK18 (cyclin dependent kinase 18): inhibitor; ChEMBL
- CDK6 (cyclin dependent kinase 6): inhibitor; ChEMBL
- CDK12 (cyclin dependent kinase 12): inhibitor; ChEMBL
